Gene list: U2SURP
Species: Homo sapiens
Database: Harmonizome dataset Pathway Commons Protein-Protein Interactions
Description: U2 snRNP-associated SURP domain containing.  (NCBI Entrez Gene Database, 23350)
Link: http://www.ncbi.nlm.nih.gov/gene/23350
Set type: interacting protein
Association: protein-protein associations from low-throughput or high-throughput protein-protein interaction data
Measurement: association by data aggregation

Genes (1620):
AASS, ABCB7, ABCF1, ABCF3, ABT1, ACACA, ACADM, ACIN1, ACLY, ACOT8, ACOT9, ACOX1, ACTA2, ACTB, ACTBL2, ACTC1, ACTL6A, ACTN1, ACTR1A, ACTR2, ADNP, AFF4, AFG2A, AFG2B, AGBL1,
AGL, AGO1, AGO2, AHCTF1, AHCY, AHNAK, AIFM1, AIMP1, AIMP2, AKAP1, AKAP8, AKAP8L, ALB, ALDH18A1, ALDH1B1, ALDH2, ALDH3A2, ALDH9A1, ALDOC, ALYREF, AMPD1, ANAPC1, ANAPC2, ANAPC5, ANAPC7,
ANK2, ANLN, ANXA1, ANXA11, ANXA2, ANXA4, ANXA7, AP1B1, AP2A1, AP3B1, APBB1IP, APEX1, API5, APOBEC3B, AQR, ARAP1, ARCN1, ARF1, ARF4, ARF5, ARFGEF2, ARFIP1, ARG1, ARGLU1, ARHGEF1,
ARHGEF2, ARID1A, ARL1, ARRB1, ASF1A, ASPH, ASS1, ATAD3A, ATG3, ATG4B, ATG7, ATM, ATP1A1, ATP1A2, ATP2A2, ATP5F1A, ATP5F1B, ATP5F1C, ATP5F1D, ATP5MF, ATP5MG, ATP5PB, ATP5PD, ATP5PO, ATR,
ATRX, AUH, AURKA, AURKB, BABAM1, BAG2, BAG4, BARD1, BAZ1A, BCAS2, BCKDHA, BCL7C, BCLAF1, BCR, BID, BLM, BRD2, BRD4, BRD7, BRD8, BRIX1, BTAF1, BUB1, BUB1B, BUB3,
BUD23, BUD31, BYSL, BZW1, BZW2, C18orf32, C19orf53, C1QBP, C8orf33, CAD, CALML5, CALR, CAND1, CANX, CAPG, CAPRIN1, CAPZA1, CAPZB, CARD10, CARM1, CAT, CAVIN1, CAVIN3, CBR3, CBS,
CCAR1, CCDC124, CCDC86, CCDC88C, CCDC97, CCN1, CCNB1, CCNC, CCNT1, CCT2, CCT3, CCT4, CCT5, CCT6A, CCT7, CCT8, CDC16, CDC20, CDC23, CDC27, CDC42, CDC5L, CDC73, CDK1, CDK12,
CDK19, CDK2AP1, CDK3, CDK4, CDK8, CDK9, CDKN2AIP, CELF1, CEPT1, CFL1, CHCHD1, CHD1L, CHD3, CHD4, CHD7, CHD8, CHD9, CHEK1, CHERP, CHLSN, CHTF18, CIRBP, CKAP4, CKAP5, CKB,
CLASP1, CLIC1, CLINT1, CLP1, CLPB, CLTC, CLTCL1, CMSS1, CNN3, CNOT1, CNOT10, CNOT12, CNOT3, CNP, COA6, COL17A1, COLGALT1, COPA, COPB1, COPB2, COPG1, COPG2, COPS3, COPS5, COPS6,
COXFA4, CPNE3, CPSF1, CPSF2, CPSF3, CPSF4, CPSF6, CPSF7, CPT1A, CRKL, CRTAP, CRYBG1, CSDE1, CSE1L, CSK, CSNK2B, CSTB, CSTF1, CSTF2, CSTF3, CTNNA1, CTNNBL1, CTNND1, CTPS1, CTSA,
CTSD, CTTN, CUL1, CUL3, CWC15, CWF19L1, CYP2C8, CYP4Z2P, DAP3, DARS1, DARS2, DAZAP1, DBR1, DCD, DCTN1, DCTN2, DDB1, DDOST, DDRGK1, DDX1, DDX17, DDX18, DDX19A, DDX19B, DDX20,
DDX21, DDX23, DDX24, DDX27, DDX31, DDX39A, DDX39B, DDX3X, DDX3Y, DDX41, DDX42, DDX46, DDX47, DDX5, DDX50, DDX52, DDX54, DDX55, DDX56, DDX6, DEPDC7, DGAT2L7P, DHRS2, DHX15, DHX16,
DHX30, DHX38, DHX57, DHX8, DHX9, DIAPH1, DIAPH3, DICER1, DIDO1, DIMT1, DIS3, DKC1, DLAT, DLD, DMAP1, DNAAF4, DNAJA1, DNAJA2, DNAJA3, DNAJB1, DNAJB6, DNAJC10, DNAJC13, DNAJC8, DNAJC9,
DNALI1, DNM1L, DNM2, DOCK1, DOCK2, DOCK5, DOCK8, DOK1, DPF2, DPM1, DPY30, DRG1, DROSHA, DSC2, DSG1, DSP, DTYMK, DUS3L, DUT, DYNC1H1, DYNC1LI1, DYNC1LI2, EBNA1BP2, ECH1, ECT2,
EDC4, EEF1A1, EEF1A2, EEF1B2, EEF1D, EEF1E1, EEF1G, EEF2, EEFSEC, EFTUD2, EHD1, EHD4, EHHADH, EHMT1, EIF2B4, EIF2D, EIF2S1, EIF2S2, EIF2S3, EIF3A, EIF3B, EIF3C, EIF3D, EIF3E, EIF3F,
EIF3G, EIF3H, EIF3I, EIF3K, EIF3L, EIF3M, EIF4A1, EIF4A2, EIF4A3, EIF4B, EIF4E, EIF4ENIF1, EIF4G1, EIF4G2, EIF4H, EIF5A, EIF5A2, EIF5B, EIF6, ELAVL1, ELF2, ELL2, ELP1, EMD, EMG1,
EML4, ENAH, ENO1, ENO2, EP400, EPB41L1, EPB41L3, EPDR1, EPPK1, EPRS1, EPS8L2, ERAL1, ERCC1, ERCC3, ERCC6L, ERH, ESF1, ESR1, ETF1, ETFA, ETV6, EWSR1, EXOC1, EXOC2, EXOC3,
EXOC4, EXOC5, EXOC7, EXOSC1, EXOSC10, EXOSC2, EXOSC4, EXOSC5, EXOSC6, EXOSC9, EZR, F7, FAF1, FAM120A, FAM91A1, FANCD2, FANCI, FAR1, FARP1, FASN, FASTKD2, FAU, FBL, FBXW7, FBXW8,
FEN1, FERMT1, FGFBP1, FHOD1, FIP1L1, FLCN, FLG2, FLNA, FLNB, FMR1, FN1, FNIP1, FTSJ3, FUBP1, FUBP3, FUS, FXR1, FYTTD1, G3BP1, G3BP2, GABARAP, GABARAPL1, GABARAPL2, GANAB, GAPDH,
GAR1, GART, GATAD2A, GATAD2B, GCDH, GCN1, GEMIN4, GEMIN5, GEMIN6, GFAP, GLA, GMPPA, GMPS, GNA14, GNAS, GNB3, GNL3, GOLGB1, GPATCH11, GPC4, GPC6, GPKOW, GPN3, GPS2, GRK5,
GRSF1, GRWD1, GSDME, GSN, GSPT1, GSTP1, GTF2I, GTF3C1, GTF3C2, GTF3C3, GTF3C4, GTF3C5, GTPBP1, GTPBP10, GTPBP4, GUF1, GULP1, GVINP1, GYG1, GYS1, H1-0, H1-1, H1-10, H1-2, H1-3,
H1-4, H1-5, H2AC4, H2AX, H2AZ2, H2BC13, H2BC21, H3-3A, H4C6, HACD3, HACL2, HADHA, HADHB, HASPIN, HAT1, HAUS7, HBS1L, HCFC1, HDAC1, HDAC2, HDAC6, HDLBP, HELLS, HEXIM1, HEXIM2,
HIC2, HIGD1A, HIP1R, HIRA, HKDC1, HLA-B, HLTF, HMGB1, HMGB2, HMGB3, HNF4A, HNRNPA0, HNRNPA1, HNRNPA1L2, HNRNPA2B1, HNRNPA3, HNRNPAB, HNRNPC, HNRNPD, HNRNPDL, HNRNPF, HNRNPH1, HNRNPH2, HNRNPH3, HNRNPK,
HNRNPL, HNRNPLL, HNRNPM, HNRNPR, HNRNPU, HNRNPUL1, HNRNPUL2, HP1BP3, HPRT1, HPSE, HS2ST1, HSD17B10, HSD17B4, HSDL2, HSP90AA1, HSP90AA2P, HSP90AB1, HSP90B1, HSPA12A, HSPA1B, HSPA1L, HSPA4, HSPA5, HSPA6, HSPA7,
HSPA8, HSPA9, HSPB1, HSPD1, HSPE1, HSPH1, HTATSF1, HUWE1, IARS1, IDH3A, IDH3B, IDH3G, IFI16, IGF2BP1, IGF2BP2, IGF2BP3, IGHG2, IGHM, IGKV1-5, IK, ILF2, ILF3, ILK, IMP3, IMPDH2,
INTS1, INTS12, INTS13, INTS3, INTS6, INTS8, IPO13, IPO4, IPO5, IPO7, IPO9, IQGAP1, IQGAP2, IQGAP3, IRAK1, IRS4, ITPK1, JUP, KANSL1, KARS1, KBTBD6, KCNH2, KCTD12, KDM1A, KEAP1,
KHDRBS1, KHSRP, KIF11, KIF21A, KIF27, KIF2C, KIF4A, KIFBP, KMT2D, KNL1, KPNA1, KPNA2, KPNA4, KPNB1, KRT1, KRT10, KRT13, KRT14, KRT16, KRT17, KRT2, KRT24, KRT3, KRT4, KRT5,
KRT6A, KRT6B, KRT6C, KRT71, KRT75, KRT76, KRT77, KRT82, KRT9, KTI12, KYAT3, LAD1, LARP1, LARP4, LARS1, LAS1L, LDHA, LDHB, LDLRAP1, LENG9, LETM2, LGALS3BP, LGALS7B, LGMN, LIG3,
LIMS1, LIN7C, LLGL1, LMNA, LMO7, LONP1, LRPPRC, LRRC1, LRRC40, LRRC47, LRRC59, LRWD1, LSG1, LSM14A, LSM2, LSM3, LSM6, LSM7, LUC7L, LUC7L2, LUC7L3, LYAR, MACF1, MAD1L1, MAGED2,
MAGEE2, MAP2K2, MAP2K3, MAP2K4, MAP2K7, MAP4, MAP7, MAPKAP1, MAPKAPK2, MARCKS, MARK2, MARS1, MATR3, MAX, MBD3, MCM3, MCM4, MCM5, MCM7, MDC1, MDH2, MDN1, ME2, MED1, MED10,
MED11, MED12, MED12L, MED13, MED13L, MED14, MED15, MED16, MED17, MED18, MED19, MED20, MED21, MED22, MED23, MED24, MED25, MED26, MED27, MED28, MED29, MED30, MED31, MED4, MED6,
MED7, MED8, MED9, MELK, METTL13, MFAP1, MGME1, MICU1, MIDEAS, MIF, MKI67, MLH1, MLKL, MMS19, MOGS, MORF4L1, MORF4L2, MOV10, MPG, MPHOSPH10, MPP2, MRE11, MRM1, MRPL11, MRPL12,
MRPL40, MRPL48, MRPL9, MRPS11, MRPS12, MRPS14, MRPS16, MRPS18B, MRPS18C, MRPS2, MRPS22, MRPS23, MRPS27, MRPS28, MRPS31, MRPS34, MRPS35, MRPS7, MRPS9, MSH2, MSH3, MSH6, MTA2, MTA3, MTDH,
MTFMT, MTHFD1, MTREX, MVP, MYBBP1A, MYC, MYH9, MYL6, MYL6B, MYO15B, MYO1B, MYO1C, MYO5C, MYO9A, MYO9B, NAA38, NACA, NACC1, NAP1L1, NARS1, NARS2, NAT10, NBN, NBR1, NCAPD2,
NCAPD3, NCAPG, NCAPH, NCCRP1, NCOA7, NCOR1, NCOR2, NDC80, NDUFA5, NDUFA8, NDUFS1, NDUFS2, NDUFS3, NEDD4, NEK9, NELFA, NELFB, NELFCD, NELFE, NF1, NFIC, NFKB2, NIBAN2, NIF3L1, NIP7,
NIPBL, NIPSNAP1, NIPSNAP2, NKRF, NME1, NME2, NMT1, NOA1, NOC3L, NOC4L, NOL8, NOLC1, NONO, NOP14, NOP16, NOP2, NOP53, NOP56, NOP58, NOP9, NPM1, NR2C2, NR2F2, NR2F6, NRG1,
NSF, NSMAF, NSUN2, NSUN5, NUCLEOLIN, NUDC, NUDT1, NUDT16L1, NUDT21, NUF2, NUMA1, NUP107, NUP133, NUP153, NUP155, NUP210, NUP214, NUP37, NUP88, NUP93, NUSAP1, NXF1, OAT, OLA1, ORC2,
ORC3, OXSR1, P3H1, P4HA1, P4HB, PABPC1, PABPC4, PABPN1, PAICS, PAK1, PAK4, PARP1, PARP4, PARVA, PARVB, PAXIP1, PBRM1, PCBD1, PCBP1, PCBP2, PCF11, PCNT, PDCD6IP, PDHB, PDIA3,
PDIA6, PDLIM7, PDXK, PECR, PEG10, PEG3, PELO, PELP1, PES1, PFKM, PFKP, PFN1, PFN2, PGAM2, PGAM5, PGD, PGK1, PHB1, PHF5A, PHGDH, PICALM, PIK3R4, PIP, PIP4K2A, PKM,
PKN2, PKP1, PKP3, PLEC, PLK1, PLOD1, PLOD3, PLRG1, PLS3, PNN, PNO1, PNPLA6, POF1B, POFUT2, POGZ, POLD1, POLD3, POLDIP3, POLE, POLR1A, POLR1C, POLR1G, POLR2A, POLR2B, POLR2C,
POLR2D, POLR2E, POLR2F, POLR2G, POLR2H, POLR2I, POLR2J, POLR2L, POLR3A, POLR3C, POLR3D, POLR3E, POLRMT, POP1, POP5, PPA1, PPFIA1, PPIA, PPIG, PPIL4, PPM1D, PPP1CA, PPP1CC, PPP1R10, PPP2CA,
PPP2R1A, PPP2R1B, PPP2R2B, PPP6C, PPT1, PRCC, PRDX1, PRDX2, PRDX3, PRDX4, PRDX6, PRH2, PRKAA1, PRKAG1, PRKCI, PRKCZ, PRKDC, PRMT1, PRMT5, PRP4K, PRPF19, PRPF3, PRPF31, PRPF38B, PRPF39,
PRPF4, PRPF40A, PRPF6, PRPF8, PRPH, PRRC2C, PSMA1, PSMA2, PSMA3, PSMA4, PSMA5, PSMA6, PSMA7, PSMB1, PSMB2, PSMB3, PSMB4, PSMB5, PSMC1, PSMC2, PSMC3, PSMC4, PSMC5, PSMC6, PSMD1,
PSMD11, PSMD12, PSMD13, PSMD2, PSMD3, PSMD4, PSME3, PSME4, PSPC1, PSTPIP2, PTBP1, PTBP2, PTBP3, PTCD3, PTGES2, PTPN14, PTRH2, PUF60, PUM1, PUM2, PURA, PUS1, PUS7, PWP1, PYCR3,
QARS, QPCT, RAB15, RAB1A, RAB33B, RAB39A, RAB3GAP2, RAB7A, RACGAP1, RAD18, RAD21, RAD50, RAE1, RAF1, RALY, RANBP2, RANBP6, RANGAP1, RARS1, RARS2, RAVER1, RBBP4, RBBP5, RBBP6, RBBP7,
RBM10, RBM14, RBM15, RBM17, RBM19, RBM26, RBM27, RBM28, RBM3, RBM34, RBM39, RBM4, RBM42, RBM45, RBM5, RBM7, RBMX, RBMXL2, RCBTB1, RCC1, RCC2, RCN2, RCOR1, RDX, RECQL,
RFC2, RFC3, RFC4, RFC5, RFX1, RFX5, RIF1, RING1, RIOK1, RNF130, RNF17, RNF2, RNF32-DT, RNGTT, RNH1, RNMT, RNPS1, RO60, ROCK2, RPA1, RPA2, RPA3, RPAP2, RPF2, RPL10,
RPL10A, RPL10L, RPL11, RPL12, RPL13, RPL13A, RPL14, RPL15, RPL17, RPL18, RPL18A, RPL19, RPL21, RPL22, RPL23, RPL23A, RPL24, RPL26, RPL26L1, RPL27, RPL27A, RPL28, RPL29, RPL3, RPL30,
RPL31, RPL32, RPL35, RPL36, RPL36A, RPL36AL, RPL37A, RPL38, RPL4, RPL5, RPL6, RPL7, RPL7A, RPL7L1, RPL8, RPLP0, RPLP1, RPLP2, RPN1, RPN2, RPP30, RPP38, RPS10, RPS11, RPS12,
RPS13, RPS14, RPS15, RPS15A, RPS16, RPS17, RPS18, RPS19, RPS2, RPS20, RPS23, RPS24, RPS25, RPS26, RPS27, RPS28, RPS29, RPS3, RPS3A, RPS4X, RPS4Y1, RPS5, RPS6, RPS6KA4, RPS6KB2,
RPS7, RPS8, RPS9, RPSA, RPTN, RRP1, RRP12, RRP1B, RRS1, RSL1D1, RTCA, RTCB, RTRAF, RUVBL1, RUVBL2, RXRB, S100A10, S100A11, S100A16, S100A7, S100A8, S100A9, SAFB2, SAMHD1, SARS1,
SART1, SCAF4, SCAF8, SCRIB, SCYL2, SDHA, SDHB, SEC23A, SEC23B, SEC24A, SEC24B, SEC24C, SEC31B, SEC61A1, SEC61B, SEH1L, SENP3, SEPTIN2, SEPTIN7, SEPTIN9, SERBP1, SERPINB13, SERPINB2, SERPINB3, SERPINB4,
SETX, SF3A1, SF3A2, SF3A3, SF3B1, SF3B2, SF3B3, SF3B4, SF3B5, SFI1, SFN, SFPQ, SGPL1, SHC1, SHMT2, SHOC2, SHROOM3, SIN3A, SIRT7, SKIC8, SKP1, SLC1A3, SLC25A1, SLC25A11, SLC25A12,
SLC25A13, SLC25A3, SLC25A5, SLC25A6, SLC3A2, SLIRP, SLIT2, SLK, SLTM, SMARCA2, SMARCA5, SMARCAD1, SMARCB1, SMARCC1, SMARCC2, SMARCD1, SMARCE1, SMC1A, SMC2, SMC3, SMC4, SMCHD1, SMN2, SMNDC1, SMU1,
SNAPC4, SND1, SNRNP200, SNRNP40, SNRNP70, SNRPA, SNRPA1, SNRPB, SNRPB2, SNRPC, SNRPD1, SNRPD2, SNRPD3, SNRPE, SNRPF, SNRPG, SNRPN, SNU13, SNUPN, SNW1, SNX12, SNX2, SOX15, SPATS2L, SPEN,
SPTAN1, SPTBN1, SPTLC1, SQOR, SQSTM1, SREK1, SRP14, SRP19, SRP54, SRP68, SRP72, SRP9, SRPRA, SRPRB, SRRM1, SRRM2, SRRT, SRSF1, SRSF10, SRSF11, SRSF2, SRSF3, SRSF4, SRSF5, SRSF6,
SRSF7, SRSF9, SSB, SSBP1, SSR4, SSUH2, STAB1, STAG1, STAG2, STAT3, STBD1, STK24, STRAP, SUB1, SUCLG1, SUGT1, SUMO1, SUMO2, SUPT16H, SUPT5H, SUPV3L1, SYMPK, SYNCRIP, SYNE1, TAF12,
TAF15, TAF5L, TAF9, TAGLN2, TANC2, TAOK1, TARDBP, TBC1D15, TBC1D2B, TBC1D4, TBL1XR1, TCOF1, TCP1, TDRD5, TECR, TEFM, TENM3, TERT, TEX10, TF, TFAM, TFB2M, TFG, TFPI, TFRC,
TGM1, THAP1, THBS1, THEM6, THOC1, THOC2, THOC6, THRAP3, TIA1, TIAL1, TIMM50, TJP1, TJP2, TLN1, TLN2, TMED10, TMEM109, TMEM160, TMEM214, TMLHE, TMOD3, TMPO, TNFAIP2, TNPO1, TNRC6B,
TOP1, TOP2A, TOP2B, TOX4, TP53, TPI1, TPR, TPX2, TRA2A, TRAP1, TRIM21, TRIM25, TRIM28, TRIM29, TRIP12, TRIP13, TRMT112, TRMT1L, TRMT2A, TRMT6, TRMT61A, TRRAP, TRUB1, TSG101, TSLIG3A,
TSLIG3B, TSN, TSR1, TSR2, TTC27, TTC33, TTK, TTN, TUBA1C, TUBA3E, TUBA4A, TUBB, TUBB1, TUBB2A, TUBB3, TUBB4B, TUBG1, TUBGCP2, TUBGCP3, TUBGCP4, TUFM, TWF1, TXN, U2AF1, U2AF2,
UBA5, UBA52, UBAP2L, UBB, UBC, UBE2M, UBE2N, UBE2Q1, UBE2S, UBE3C, UBL4A, UBN1, UBR2, UBR5, UBTF, UCHL5, UFL1, UMPS, UNC45A, UNC80, UPF1, UPF2, USO1, USP10, USP24,
USP39, USP48, USP7, UTP14A, UTP3, VARS2, VASP, VDAC2, VIM, VPS13D, VPS33A, VPS33B, VPS36, VPS51, VRK1, VTN, WAPL, WBP2, WDFY3, WDR11, WDR18, WDR33, WDR45B, WDR5, WDR77,
WIZ, WRNIP1, WWOX, XPO1, XPO5, XPO6, XPOT, XRCC5, XRCC6, XRN1, XRN2, YAE1, YARS2, YBX1, YBX3, YEATS4, YLPM1, YTHDC2, YTHDF2, YTHDF3, YWHAB, YWHAE, YWHAQ, YWHAZ, YY1,
ZBTB7C, ZBTB9, ZC3H11A, ZC3H15, ZC3H4, ZC3HAV1, ZC3HAV1L, ZC3HC1, ZCCHC10, ZCCHC3, ZCCHC8, ZFP91, ZFR, ZNF121, ZNF281, ZNF326, ZNF510, ZNF512B, ZNF638, ZNF787
